Ganglioside GM1 (18:1/18:0)
Homo sapiens, Harmonizome dataset HMDB Metabolites of Enzymes

Link: http://www.hmdb.ca/metabolites/HMDB04856
Set type: metabolite
Association: protein-metabolite associations by manual literature curation
Measurement: association by literature curation

Genes (50):
- PLEKHA8P1 (pleckstrin homology domain containing A8 pseudogene 1)
- PIGY (phosphatidylinositol glycan anchor biosynthesis class Y)
- CD1D (CD1d molecule)
- PLEKHA8 (pleckstrin homology domain containing A8)
- PIGG (phosphatidylinositol glycan anchor biosynthesis class G (EMM blood group))
- GBGT1 (globoside alpha-1,3-N-acetylgalactosaminyltransferase 1 (FORS blood group))
- CPTP (ceramide-1-phosphate transfer protein)
- ST8SIA1 (ST8 alpha-N-acetyl-neuraminide alpha-2,8-sialyltransferase 1)
- PIGN (phosphatidylinositol glycan anchor biosynthesis class N)
- PIGU (phosphatidylinositol glycan anchor biosynthesis class U)
- LBP (lipopolysaccharide binding protein)
- PIGB (phosphatidylinositol glycan anchor biosynthesis class B)
- GPAA1 (glycosylphosphatidylinositol anchor attachment 1)
- ST3GAL5 (ST3 beta-galactoside alpha-2,3-sialyltransferase 5)
- PIGL (phosphatidylinositol glycan anchor biosynthesis class L)
- B3GNT5 (UDP-GlcNAc:betaGal beta-1,3-N-acetylglucosaminyltransferase 5)
- PIGZ (phosphatidylinositol glycan anchor biosynthesis class Z (Gwada blood group))
- NEU2 (neuraminidase 2)
- B3GALT5 (beta-1,3-galactosyltransferase 5)
- GLTPD2 (glycolipid transfer protein domain containing 2)
- NPC2 (NPC intracellular cholesterol transporter 2)
- PIGP (phosphatidylinositol glycan anchor biosynthesis class P)
- GLB1 (galactosidase beta 1)
- GBA2 (glucosylceramidase beta 2)
- PIGF (phosphatidylinositol glycan anchor biosynthesis class F)
- NEU3 (neuraminidase 3)
- CD1E (CD1e molecule)
- PIGO (phosphatidylinositol glycan anchor biosynthesis class O)
- PIGA (phosphatidylinositol glycan anchor biosynthesis class A)
- PIGT (phosphatidylinositol glycan anchor biosynthesis class T)
- CD1C (CD1c molecule)
- PIGS (phosphatidylinositol glycan anchor biosynthesis class S)
- PIGQ (phosphatidylinositol glycan anchor biosynthesis class Q)
- PIGC (phosphatidylinositol glycan anchor biosynthesis class C)
- PIGK (phosphatidylinositol glycan anchor biosynthesis class K)
- NEU1 (neuraminidase 1)
- PIGX (phosphatidylinositol glycan anchor biosynthesis class X)
- B3GALT4 (beta-1,3-galactosyltransferase 4)
- PIGW (phosphatidylinositol glycan anchor biosynthesis class W)
- PIGH (phosphatidylinositol glycan anchor biosynthesis class H)
- PIGV (phosphatidylinositol glycan anchor biosynthesis class V)
- GM2A (ganglioside GM2 activator)
- PIGM (phosphatidylinositol glycan anchor biosynthesis class M)
- LCT (lactase)
- NEU4 (neuraminidase 4)
- CD1B (CD1b molecule)
- GLTP (glycolipid transfer protein)
- ST3GAL4 (ST3 beta-galactoside alpha-2,3-sialyltransferase 4)
- ST3GAL1 (ST3 beta-galactoside alpha-2,3-sialyltransferase 1)
- CD1A (CD1a molecule)
